GO term: ferric iron binding
Species: Xenopus laevis
Database: Gene Ontology annotations
Description: Binding to a ferric iron ion, Fe(III).
Identifier: GO:0008199
Parent terms: is a iron ion binding
Aspect: molecular function
Evidence codes: IEA electronic annotation

Genes annotated directly: enables, IEA (6):
fth1.2.L, fth1.L, fth1.S, fthi.S, fxn.L, MGC76132.L
